Set: Isolated megalencephaly ORPHA:268920
Species: Homo sapiens
Database: Enrichr library Orphanet Augmented 2021
Set type: genes associated with a disease
Resource: http://www.orphadata.org/

Genes (101):
ALG14, ANAPC15, ASCC1, ATG10, ATP5MJ, C12orf60, C1orf52, C9orf85, CENPL, CFAP68, CHAF1B, CINP, CMC2, CMSS1, COA1, COA8, DEPDC4, DLEU1, EEF1E1, EFCAB11, ELOC, ENY2, EXOSC3, FAAP24, FIRRM,
GEMIN2, GEMIN6, GINS3, GINS4, GLRX3, GTF2A2, GTPBP8, HAUS8, HDIP1, HIKESHI, IMMP1L, INO80C, KIN, KLLN, LIN52, LLPH, LSM5, LSM8, LYRM4, MEIOC, MEMO1, METTL22, METTL2A, METTL6, MIMS1,
MPLKIP, MRPL22, MRPL48, MRPS11, MRPS17, MRPS18C, MRPS23, MTHFD2L, NDUFA2, NDUFA9, NDUFAF5, NDUFAF6, NSMCE2, NSUN4, NUDCD2, ORC6, PAAF1, PCLAF, POLR3K, PSMD9, PSMG4, PTGES3L, RAD51C, SKA1, SLIRP,
SMIM12, SMIM8, SNRPD1, SPC24, SPC25, SSBP1, STAG3L4, STMP1, SWSAP1, TAF11, TBC1D7, TIMM50, TMEM14B, TRNAU1AP, TRUB2, TSLIG1, TSPAN10, UFD1, UTP11, VMA12, VRK1, Z97634, ZNF200, ZNHIT3, ZSCAN5A,
ZSWIM7
